hip fractures
Homo sapiens, Harmonizome dataset GAD Gene-Disease Associations

Fractures of the FEMUR HEAD; the FEMUR NECK; (FEMORAL NECK FRACTURES); the trochanters; or the inter- or subtrochanteric region. Excludes fractures of the acetabulum and fractures of the femoral shaft below the subtrochanteric region (FEMORAL FRACTURES). (Experimental Factor Ontology, EFO_0003964)

Set type: disease
Association: gene-disease associations curated from genetic association studies
Measurement: genetic association by data aggregation from genome-wide association and other genetic association studies

Genes (9):
COL1A1, CYP19A1, ESR1, ESR2, HTR1A, HTR2A, RTP3, TNFRSF11B, VDR
